Macrophage, Brain, Glioblastoma
Mus musculus, CellMarker 2.0

Cell Ontology: CL:0000235
Papers: Characterization and oncolytic virus targeting of FAP-expressing tumor-associated pericytes in glioblastoma. Acta neuropathologica communications 2020 (PMID 33308315) | Differentiated glioblastoma cells accelerate tumor progression by shaping the tumor microenvironment via CCN1-mediated macrophage infiltration. Acta neuropathologica communications 2021 (PMID 33618763) | Interactions between cancer cells and immune cells drive transitions to mesenchymal-like states in glioblastoma. Cancer cell 2021 (PMID 34087162) | DropletQC: improved identification of empty droplets and damaged cells in single-cell RNA-seq data. Genome biology 2021 (PMID 34857027)
Tissue: Brain
Condition: Glioblastoma

Marker genes (6):
- Aif1 (allograft inflammatory factor 1): experiment (PMID 34857027)
- Arg1 (arginase, liver): experiment (PMID 33308315)
- C1qa (complement component 1, q subcomponent, alpha polypeptide): experiment (PMID 34857027)
- Iba1 (induction of brown adipocytes 1): experiment (PMID 34087162)
- Laptm5 (lysosomal-associated protein transmembrane 5): experiment (PMID 34857027)
- Mrc1 (mannose receptor, C type 1): reported as CD206; experiment (PMID 33618763)
